Organism: Homo sapiens
Source: Probes & Drugs

Targets (11):
- ADRA1A (adrenoceptor alpha 1A): biochemical pActivity 7.08
- ADRA1B (adrenoceptor alpha 1B): biochemical pActivity 7.08
- ADRA1D (adrenoceptor alpha 1D): biochemical pActivity 7.08
- DRD2 (dopamine receptor D2): biochemical pActivity 7.19
- HTR1A (5-hydroxytryptamine receptor 1A): biochemical pActivity 8.12
- HTR1B (5-hydroxytryptamine receptor 1B): biochemical pActivity 8.16
- HTR1D (5-hydroxytryptamine receptor 1D): biochemical pActivity 7.72
- HTR1F (5-hydroxytryptamine receptor 1F): biochemical pActivity 7.72
- HTR2A (5-hydroxytryptamine receptor 2A): biochemical pActivity 6.63
- HTR2B (5-hydroxytryptamine receptor 2B): biochemical pActivity 6.63
- HTR2C (5-hydroxytryptamine receptor 2C): biochemical pActivity 6.63

Compound: PD178845
